Organism: Homo sapiens
Source: miEAA, miRTarBase mature

microRNAs (2):
hsa-miR-124-3p hsa-miR-26b-5p

microRNA set: HSD17B2
